# connexin complex

Organism: Macaca mulatta
Source: Gene Ontology annotations
Aspect: cellular component
Evidence codes: IBA biological aspect of ancestor; IEA electronic annotation; ISS sequence or structural similarity

An assembly of six molecules of connexin, made in the Golgi apparatus and subsequently transported to the plasma membrane, where docking of two connexons on apposed plasma membranes across the extracellular space forms a gap junction.

Genes annotated directly (1):
- GJB2 (gap junction protein beta 2): part of, IBA; IEA; ISS

Genes annotated directly: part of, IBA; IEA (17):
GJA1, GJA10, GJA3, GJA4, GJA5, GJA8, GJB1, GJB3, GJB4, GJB5, GJB6, GJC1, GJC2, GJC3, GJD2, GJD3, GJD4

Identifier: GO:0005922
Synonyms: connexon
Parent terms: is a plasma membrane protein complex; part of gap junction
